hsa-miR-4758-3p
Homo sapiens, Harmonizome dataset TargetScan Predicted Nonconserved microRNA Targets

Link: http://www.targetscan.org/cgi-bin/targetscan/vert_70/targetscan.cgi?mirg=hsa-miR-4758-3p
Set type: microRNA
Association: target gene-microRNA associations predicted using nonconserved miRNA seed sequences
Measurement: association by computational motif search

Genes (534):
RWDD2B, DOK1, CHRNA2, MXI1, TENM3, PLA2G4F, TMEM132C, DNAJC5B, C1GALT1C1, RING1, TMEM254, TRIM37, MSN, MUS81, TSHZ1, ADNP, ULK1, WNT8B, ZSCAN9, GJA9, CARINH, ADD2, ZFP91, EXOC3, RECQL5,
MME, LHFPL1, GCNT3, TMEM119, WSCD2, SMIM9, TBC1D10C, SLC17A2, DELE1, TMEM216, CHRNG, CPA3, TMLHE, DISC1, RAB11FIP5, ARSD, PCSK9, HTR1F, ARHGEF40, UROC1, TTC7A, ASCL2, OAZ2, STIM1, CASKIN2,
DDX31, MAP2K5, KALRN, SNX10, HAGHL, RGL3, OPRD1, SNX33, DNAH17, SLC13A5, DMRTB1, GRK3, NOP56, NAGPA, COPZ1, PYGB, UBE2V1, PNMA3, CLMN, MEGF8, TJP2, GPR45, STMN1, BICDL2, KCTD11,
LYSET, PEDS1-UBE2V1, RGS16, KRTAP10-10, RPL13A, C1S, TDRKH, IFT22, SCTR, FOXJ1, BCL2L13, ACSM1, AMACR, TRIM71, RHOV, UNC45B, LEF1, SAMD10, TFAP2A, SASH3, SLITRK5, SPEM2, ARNT2, DMD, PTPRS,
PGRMC1, SLC6A6, SACK1A, DCAF8, KIAA1549, FCHSD1, CHMP4B, CLEC18A, CLEC18B, IL24, KRT85, ATP8B4, CLEC18C, AKNA, GRHL2, KLK2, ZBTB40, SERINC2, NKIRAS2, MTNR1B, NF2, MED22, APC, IHO1, RAC3,
CHMP6, ACTR3C, GTPBP10, RAB39A, MAGEA8, GCN1, TRIM11, MMP17, ZNF816-ZNF321P, HS1BP3, ZNF512B, GJC2, HNRNPC, MVD, LGALS9, SLC6A8, RIMS3, COL22A1, A1CF, LAT2, MYOM3, PRPF6, MAPK8IP1, BORCS8, RNF14,
TMEM181, DSEL, PRSS57, LGALS9B, FAM43A, GOLGA3, SUN2, LGALS9C, HHIPL2, PSME3, GGA1, CHID1, LETM2, RETREG2, FRAT2, EIF2B3, ZDHHC22, PLXNA3, CRHR2, SFTPD, BPI, ATAD3B, PGK1, GPR83, INPPL1,
PEX16, KDM2A, IGF2BP1, OTOP2, CS, ITIH5, PDRG1, KCNK5, NRP2, PAX3, LINC02902, SIRPB2, CNPPD1, LGI2, MUM1, RFTN1, LRFN4, PABPN1, ZNF282, GNAT1, SLC39A1, MAB21L4, KIF19, SNX22, UPRT,
BCL2L2-PABPN1, TPBGL, C3orf80, ZBED1, SIK2, NUB1, MDGA1, LBH, TMEM105, ENDOV, RABGAP1, AEN, TECPR1, APBB2, MYO18A, MARCHF6, RGS12, LMTK1, SYNPO, RNF220, DCAF1, ZCCHC24, FRYL, PPP1R1B, A4GALT,
PDE11A, ANKRD54, CDH5, DNMT3B, JPT2, SCARA5, SPATA20, ADAM8, SETD4, STMN4, INHBB, ABCB9, VRTN, SYNGR1, MMP24, TPMT, UBN1, MLXIPL, ADAP1, PTPDC1, GZF1, TLCD2, SLC6A7, HDHD5, FLJ45513,
ADAMTS8, DKK3, GMDS, S1PR5, OLIG2, PCBP2, ZNF674, PRXL2B, PDCD1, ARHGEF12, SMCR8, WDR82, FLYWCH1, RRP1B, UBL4A, TMEM106C, LPCAT1, OXSR1, TAB1, KLHL18, FAM229B, TVP23C, PNMA5, RPS6KL1, ERGIC1,
GOLPH3, RNF166, KCNC1, CNN2, ERCC4, LY6K, TNFRSF25, CD59, ULK2, LIPH, TCP10L, ZNF853, GPR161, PTPRU, MMP14, PMM2, ACTC1, UBE2J2, ID1, COX19, MED27, SLC66A1LP, INSM2, TGFBI, ZBTB41,
ALDH4A1, SBNO2, PKP3, MLXIP, GRIA1, SIRT3, CCDC117, PTGFR, ADCY3, DUSP7, KRAS, ZNF385C, KIAA0513, KCNK3, PTAR1, ST3GAL3, CDHR5, INTS6L, RAB5C, DENND1A, C6orf132, OSBP2, CDIP1, CRAMP1, SLC34A2,
KIF1A, DGKQ, GID4, CPTP, GNB4, ATAD3A, NMUR1, NRXN2, AIPL1, FN3KRP, HNF1A, AADACL3, ARHGEF26, ATPAF1, NAA50, CTSL, AREL1, UBE2J1, SLC7A6, SCARB2, LRRC10B, LDLRAD3, MED15, MYLK2, LEMD2,
SPMIP5, ADGRF1, LINC02898, ZNF544, TAF8, AK1, BPHL, CCDC85C, CDC14A, PLEKHB1, WBP2NL, COMTD1, SLX9, CSRP3, GRK6, PGRMC2, MGRN1, BPGM, DYNC1LI2, RHOBTB2, LINC02872, YPEL2, ITPRIP, AKAIN1, RAB38,
SIX5, FOSL2, TBX21, ZBTB14, GRAP, BCAP29, NOL12, NFIC, RARA, TSHZ2, MCTS1, C1orf159, KCNH1, TMEM218, SLC2A12, EPS8, ITGBL1, RAP1GAP2, WFIKKN2, SBK1, VPS39, FLNB, WDR20, CYGB, NUTM2G,
NUTM2F, BPIFA3, TBK1, SERPINA3, UBIAD1, CAPNS1, FGF1, RTN4R, CELSR1, TSPAN11, PHF19, IKZF4, ZNF594, KLF16, SH2B3, NSD1, FGF3, ALKBH5, C2orf72, FKBP5, SLC9A5, HARS2, SLC7A6OS, ZSWIM3, ST18,
UBE2Q2, IPCEF1, BEX4, MLPH, KLHL26, COX20, MGAT3, LDLRAD2, SPRY3, ADAMTSL1, FAM20A, MRPS35, USP13, KCNIP3, ATP8B2, FAM219A, FGFR3, LSMEM1, USP47, MBP, USP6NL, FAM163A, RIMKLB, PIK3IP1, VAMP2,
RPP25L, EXD2, XKR7, ANO2, IGFBP5, TBC1D9B, RAPGEF3, EPHA4, POLR3F, EEF2K, CAMTA1, PDCD2, SERINC5, ADGRL3, TACO1, ADM2, RGL1, C1orf35, HACD3, SRC, DNASE1, RXRA, CSMD2, OPRL1, SNX8,
ROBO3, ZBTB39, NAB2, NR3C2, SEPTIN8, S100A7A, VKORC1, IQCC, ATP8A1, VEPH1, GPD1, ZBTB47, TRPV6, FBRS, SLC35D1, MAP3K3, ERBB3, ADA, UBE2W, VAMP1, TNFAIP3, RHCG, SPTY2D1, SS18, MDGA2,
SIRT6, PRTG, RBM20, CELF5, PEX10, BTD, DCDC2, ZNF658, TMEM42, PNMA8B, NEMP1, LRRC38, FAM81A, MTCL2, MIER2, TNFRSF1B, IQSEC2, CCDC93, ZC3H4, VAT1, SMAD2, UBE2R2, LZTR1, SYNDIG1L, TADA3,
TMEM220, GOLGA2, S100A9, JAK3, CCDC32, HJV, BORA, VNN1, GPR173
